Organism: Homo sapiens
Source: Gene Ontology annotations
Aspect: biological process
Evidence codes: IEA electronic annotation; ISS sequence or structural similarity

Genes annotated directly (1):
- PDGFRB (platelet derived growth factor receptor beta): involved in, ISS; IEA

GO term: cell migration involved in coronary angiogenesis
The orderly movement of a cell from one site to another that will contribute to the formation of new blood vessels in the heart from pre-existing blood vessels.
Identifier: GO:0060981
Parent terms: is a cell migration involved in heart development; part of angiogenesis involved in coronary vascular morphogenesis
